Transformed migraine
Homo sapiens, Enrichr library DisGeNET

Set type: genes associated with a disease
Resource: https://www.disgenet.org

Genes (12):
- ACE (angiotensin I converting enzyme)
- CALCA (calcitonin related polypeptide alpha)
- CYP1A2 (cytochrome P450 family 1 subfamily A member 2)
- CYP3A4 (cytochrome P450 family 3 subfamily A member 4)
- MAOA (monoamine oxidase A)
- MT-CO2 (mitochondrially encoded cytochrome c oxidase II)
- PTGS2 (prostaglandin-endoperoxide synthase 2)
- SLC6A4 (solute carrier family 6 member 4)
- SOD1 (superoxide dismutase 1)
- SOD2 (superoxide dismutase 2)
- TAC1 (tachykinin precursor 1)
- TRPV1 (transient receptor potential cation channel subfamily V member 1)
